breast cancer cell
Homo sapiens, TISSUES (Jensen lab), knowledge channel; confidence from 1 to 5

Breast cancer is an uncontrolled growth of malignant breast tissue. Most breast cancers begin in the milk ducts: these are called intraductal cancers. A few, like lobular cancer, start in the milk sacs or lobes.

Identifier: BTO:0000150
Parent terms: is a adenocarcinoma cell
Aspect: BrendaTissueOBO

Genes annotated directly: confidence 4, UniProtKB-RC (280):
61E3.4.4-001, A8K613_HUMAN, A8K854_HUMAN, ABCG2, ACIN1, ACTN4, ADAM15, ADAM9, ANGEL1, ANK3, ANKRD6, ARHGAP35, AVPR2, B4DF76_HUMAN, B4GALT5, BARD1, BAZ2B, BCAR1, BIRC5, BLID, BLTP2, BOD1L1, BPHL, CALCR, CANT1,
CAPZA2, CARMIL1, CASC3, CCDC134, CCNT1, CCT8, CD44, CDK1, CENPE, CENPF, CEP162, CEP170B, CEP85L, CFAP298, CHEK1, CHRNA7, CLTC, CMAS, COA4, COL4A3, COPRS, CSTF3, CTSO, CUL1, CYP4Z1,
DCAF1, DEPDC1B, DIAPH1, DIAPH3, DIP2A, DNAJC11, EBAG9, EGLN2, EIF3A, EIF3E, ENAH, ERBB2, ERBB4, ERH, ESR1, ETV5, EVPL, FASTKD4, FIBP, FKBP4, GABRA5, GABRB2, GEMIN2, GLS2, GNL2,
GON4L, GPSM1, GREB1, GYG2, H1-2, HDLBP, HIVEP2, HMGB1, HMMR, HNRNPC, HNRNPK, HSPA5, HSPB1, HSPD1, ICE2, IKBKG, IMMT, INF2, ING1, ING2, INO80C, INO80Cp, INSIG1, JTB, KANSL1,
KDM5B, KIAA0586, KPNA1, KPNA2, KPNB1, KRIT1, KRT16, KRT7, KRT81, KTN1, LARP1, LASP1, LCK, LGALS1, LMAN1, LMO4, LRRC59, LSM4, LYSMD3, MAGED2, MAP7D1, MATR3, MCM10, MDM4, MEAK7,
METTL17, MFGE8, MMP13, MMP17, MPHOSPH10, MT1H, MTHFD1L, MUC1, MUCL1, MYH4, NDUFA13, NONO, NPIPB3, NRG1, NUPR1, OGDH, OTUD4, PA2G4, PACSIN3, PARS2, PCYOX1, PDCD11, PDIA3, PEPD, PEX1,
PGAM1, PGAM2, PGR, PHF19, PKP4, PLK4, PLS3, PMCH, PMPCA, POMGNT1, POTEE, POTEF, POU5F1B, PPP1R8, PPP2R5A, PPP4C, PRLR, PRMT5, PRPS2, PRSS50, PSMA6, PSMC1, PSMD5, PSMD6, PTBP1,
PTK6, PTP4A1, PTP4A2, PTPN13, PTPN14, RAE1, RARB, RBM25, RER1, REV1, RGS12, RHEB, RHOA, RIC3, RIMBP2, RNF31, RPAP1, RPL29, RPLP2, RPS12, RPS16, RPS19, RPS27, RPS6KA2, RRM1,
RRM2, RXRB, S100A11, SAFB, SARNP, SCARB2, SEL1L2, SEMA6B, SFXN4, SH2B1, SIGMAR1, SLC23A2, SLC2A5, SLC3A2, SLC9A4, SLC9A6, SMAD1, SMARCC1, SNCG, SNRPD2, SNX14, SOD2, SP100, SPEF2, SPNS1,
SRGAP2, SRPRB, SRXN1, STARD3, STC2, STK3, STK4, SYCP1, SYNCRIP, SYNE4, TAOK2, TBX3, TERF2, TFAP2B, TFAP2C, TFF1, TIMP3, TMEM238, TMEM259, TNKS2, TNRC18, TP53I3, TP73, TPD52, TPD52L1,
TPI1, TPM1, TPM2, TPM3, TPP2, TPT1, TRAF4, TRIM24, TRIM45, TRPC4AP, TUBB3, TUBG1, TXN, TXNRD1, UAP1, UBE2K, USP15, USP7, VCPIP1, VIM, VPS13C, VWF, WDR5, WNK1, WWP1,
YPEL3, ZBED8L, ZCCHC3, ZMYND8, ZNF202
